Organism: Rattus norvegicus
Source: Gene Ontology annotations
Aspect: molecular function
Evidence codes: ISO sequence orthology

Genes annotated directly (1):
- Abca4 (ATP binding cassette subfamily A member 4): enables, ISO

GO term: N-retinylidene-phosphatidylethanolamine flippase activity
Catalysis of the movement of N-retinylidene-N-retinylphosphatidylethanolamine from the exoplasmic to the cytosolic leaflet of a membrane, using energy from the hydrolysis of ATP.
Identifier: GO:0140347
Synonyms: N-retinylidene-phosphatidylethanolamine flippase activity (exoplasmic to cytosolic leaflet)
Parent terms: is a flippase activity
